Structure: hindgut serosa
Species: Mus musculus
Database: Alliance of Genome Resources curated wild-type expression
Identifier: EMAPA:27073
Parent terms: part of hindgut
Aspect: anatomical structure

Genes expressed here (2):
- Col6a1 (collagen, type VI, alpha 1): (TS23, immunohistochemistry) PMID:29196262
- Fn1 (fibronectin 1): (TS23, immunohistochemistry) PMID:29196262
